# positive regulation of chondrocyte differentiation (GO:0032332)

Organism: Mus musculus
Source: miEAA, GO Annotations indirect mature

microRNAs (72):
mmu-miR-5119 mmu-miR-687 mmu-miR-465a-5p mmu-miR-140-5p mmu-miR-466f-3p mmu-miR-181a-5p mmu-miR-124-5p mmu-miR-466q mmu-miR-3072-3p mmu-miR-9-5p mmu-miR-124-3p mmu-miR-133a-3p mmu-miR-465c-5p mmu-miR-465b-5p mmu-miR-34c-5p mmu-miR-466g mmu-miR-499-5p mmu-miR-3066-5p mmu-miR-3963 mmu-miR-369-3p mmu-miR-434-3p mmu-miR-202-3p mmu-miR-1947-5p mmu-miR-712-5p mmu-miR-3473c
mmu-miR-374b-5p mmu-miR-344e-3p mmu-miR-2861 mmu-miR-758-3p mmu-miR-7b-5p mmu-miR-344d-3p mmu-miR-23b-5p mmu-miR-3960 mmu-miR-410-3p mmu-miR-223-3p mmu-miR-324-3p mmu-miR-344b-3p mmu-miR-362-3p mmu-miR-453 mmu-miR-717 mmu-miR-129-5p mmu-miR-3097-3p mmu-miR-136-5p mmu-miR-219a-5p mmu-miR-1264-3p mmu-miR-27b-3p mmu-miR-338-3p mmu-miR-455-3p mmu-miR-5101 mmu-miR-669c-3p
mmu-miR-3082-3p mmu-miR-27a-3p mmu-miR-208a-3p mmu-miR-1298-5p mmu-miR-467f mmu-miR-24-3p mmu-miR-202-5p mmu-miR-467g mmu-miR-3071-5p mmu-miR-21a-5p mmu-miR-26a-5p mmu-miR-343 mmu-miR-23b-3p mmu-miR-291b-3p mmu-miR-3473d mmu-miR-190a-5p mmu-miR-204-5p mmu-miR-145a-5p mmu-miR-211-5p mmu-miR-674-5p mmu-miR-329-3p mmu-miR-23a-3p
